Organism: Homo sapiens
Source: miEAA, GO Annotations indirect mature

microRNAs (200):
hsa-miR-1-3p, hsa-miR-101-5p, hsa-miR-103a-2-5p, hsa-miR-10a-5p, hsa-miR-10b-5p, hsa-miR-122-5p, hsa-miR-124-3p, hsa-miR-125a-5p, hsa-miR-1276, hsa-miR-1283, hsa-miR-129-5p, hsa-miR-1293, hsa-miR-130b-5p, hsa-miR-143-5p, hsa-miR-148b-5p, hsa-miR-1539, hsa-miR-16-5p, hsa-miR-17-5p, hsa-miR-186-3p, hsa-miR-190a-5p, hsa-miR-190b-5p, hsa-miR-194-3p, hsa-miR-197-3p, hsa-miR-19a-3p, hsa-miR-19b-3p,
hsa-miR-204-5p, hsa-miR-20a-5p, hsa-miR-21-5p, hsa-miR-210-3p, hsa-miR-211-5p, hsa-miR-2114-5p, hsa-miR-215-5p, hsa-miR-26b-5p, hsa-miR-29a-5p, hsa-miR-3074-5p, hsa-miR-3124-3p, hsa-miR-3149, hsa-miR-3150b-3p, hsa-miR-3163, hsa-miR-3190-5p, hsa-miR-3193, hsa-miR-32-5p, hsa-miR-3201, hsa-miR-331-3p, hsa-miR-335-5p, hsa-miR-3606-3p, hsa-miR-361-5p, hsa-miR-3617-3p, hsa-miR-362-3p, hsa-miR-363-5p,
hsa-miR-3667-3p, hsa-miR-3675-3p, hsa-miR-3689d, hsa-miR-374a-3p, hsa-miR-375-3p, hsa-miR-3909, hsa-miR-3926, hsa-miR-3928-3p, hsa-miR-3944-5p, hsa-miR-3973, hsa-miR-410-3p, hsa-miR-421, hsa-miR-4277, hsa-miR-4279, hsa-miR-4282, hsa-miR-4289, hsa-miR-4297, hsa-miR-4310, hsa-miR-4311, hsa-miR-4446-5p, hsa-miR-4483, hsa-miR-4494, hsa-miR-450a-5p, hsa-miR-4524b-3p, hsa-miR-454-5p,
hsa-miR-455-5p, hsa-miR-4633-3p, hsa-miR-4677-3p, hsa-miR-4679, hsa-miR-4684-5p, hsa-miR-4699-3p, hsa-miR-4726-3p, hsa-miR-4733-5p, hsa-miR-4738-3p, hsa-miR-4753-3p, hsa-miR-4755-5p, hsa-miR-4766-3p, hsa-miR-4773, hsa-miR-4784, hsa-miR-4791, hsa-miR-484, hsa-miR-499b-5p, hsa-miR-5006-3p, hsa-miR-5009-3p, hsa-miR-5088-3p, hsa-miR-513a-3p, hsa-miR-513b-3p, hsa-miR-513c-3p, hsa-miR-515-3p, hsa-miR-5193,
hsa-miR-5196-3p, hsa-miR-548a-5p, hsa-miR-548ab, hsa-miR-548ac, hsa-miR-548ad-5p, hsa-miR-548ae-3p, hsa-miR-548ae-5p, hsa-miR-548ah-3p, hsa-miR-548aj-3p, hsa-miR-548ak, hsa-miR-548am-3p, hsa-miR-548am-5p, hsa-miR-548ap-5p, hsa-miR-548aq-3p, hsa-miR-548aq-5p, hsa-miR-548ar-5p, hsa-miR-548as-5p, hsa-miR-548au-5p, hsa-miR-548ay-5p, hsa-miR-548az-5p, hsa-miR-548b-5p, hsa-miR-548bb-3p, hsa-miR-548bb-5p, hsa-miR-548c-5p, hsa-miR-548d-3p,
hsa-miR-548d-5p, hsa-miR-548h-3p, hsa-miR-548h-5p, hsa-miR-548i, hsa-miR-548j-3p, hsa-miR-548j-5p, hsa-miR-548n, hsa-miR-548o-5p, hsa-miR-548s, hsa-miR-548t-5p, hsa-miR-548w, hsa-miR-548x-3p, hsa-miR-548y, hsa-miR-548z, hsa-miR-5580-3p, hsa-miR-5581-5p, hsa-miR-5582-3p, hsa-miR-5588-3p, hsa-miR-559, hsa-miR-561-5p, hsa-miR-583, hsa-miR-605-5p, hsa-miR-6068, hsa-miR-6072, hsa-miR-6134,
hsa-miR-623, hsa-miR-627-5p, hsa-miR-629-3p, hsa-miR-629-5p, hsa-miR-630, hsa-miR-642b-5p, hsa-miR-6500-5p, hsa-miR-651-3p, hsa-miR-660-3p, hsa-miR-664a-3p, hsa-miR-670-3p, hsa-miR-6734-3p, hsa-miR-6736-3p, hsa-miR-6745, hsa-miR-6747-3p, hsa-miR-6748-5p, hsa-miR-6756-5p, hsa-miR-6758-5p, hsa-miR-6766-5p, hsa-miR-6771-3p, hsa-miR-6807-5p, hsa-miR-6809-3p, hsa-miR-6814-5p, hsa-miR-6817-3p, hsa-miR-6818-3p,
hsa-miR-6830-5p, hsa-miR-6832-3p, hsa-miR-6847-3p, hsa-miR-6849-3p, hsa-miR-6851-5p, hsa-miR-6852-3p, hsa-miR-6856-5p, hsa-miR-6872-3p, hsa-miR-6873-3p, hsa-miR-6874-3p, hsa-miR-6874-5p, hsa-miR-6880-5p, hsa-miR-6883-3p, hsa-miR-6891-3p, hsa-miR-7110-3p, hsa-miR-7151-5p, hsa-miR-7152-5p, hsa-miR-7157-5p, hsa-miR-7702, hsa-miR-7847-3p, hsa-miR-7854-3p, hsa-miR-924, hsa-miR-92a-3p, hsa-miR-92b-3p, hsa-miR-98-5p

microRNA set: peptidyl-tyrosine dephosphorylation involved in inactivation of protein kinase activity (GO:1990264)
